# Ser-tRNA(Ala) deacylase activity

Organism: Candida albicans SC5314
Source: Gene Ontology annotations
Aspect: molecular function
Evidence codes: IBA biological aspect of ancestor

Catalysis of the hydrolysis of misacylated Ser-tRNA(Ala).

Genes annotated directly (1):
- CAALFM_C112240CA (putative alanine--tRNA ligase): enables, IBA

Identifier: GO:0002196
Parent terms: is a aminoacyl-tRNA deacylase activity
